Gene set: Myristoyl-CoA
Species: Homo sapiens
Database: Harmonizome dataset MW Enzyme Metabolite Associations
Description: A long-chain fatty acyl-CoA that results from the formal condensation of the thiol group of coenzyme A with the carboxy group of myristic acid. (Chemical Entities of Biological Interest Ontology, CHEBI_15532)
Link: https://www.kegg.jp/entry/C02593
Set type: metabolite
Association: protein-metabolite associations from low-throughput or high-throughput metabolomics studies
Measurement: association by data aggregation

Genes (8):
- ACADM (acyl-CoA dehydrogenase medium chain)
- ACADL (acyl-CoA dehydrogenase long chain)
- ACAA1 (acetyl-CoA acyltransferase 1)
- ACAA2 (acetyl-CoA acyltransferase 2)
- ACOX3 (acyl-CoA oxidase 3, pristanoyl)
- MECR (mitochondrial trans-2-enoyl-CoA reductase)
- HADHB (hydroxyacyl-CoA dehydrogenase trifunctional multienzyme complex subunit beta)
- ACADVL (acyl-CoA dehydrogenase very long chain)
